microRNA set: TIMP1
Species: Homo sapiens
Database: miEAA, miRTarBase mature

microRNAs (22):
- hsa-miR-4662b
- hsa-miR-4481
- hsa-miR-4647
- hsa-miR-8071
- hsa-miR-19a-5p
- hsa-miR-1292-5p
- hsa-miR-6871-5p
- hsa-miR-4471
- hsa-miR-181a-5p
- hsa-miR-6745
- hsa-miR-3138
- hsa-miR-4745-5p
- hsa-miR-363-5p
- hsa-miR-519a-3p
- hsa-miR-205-3p
- hsa-miR-8059
- hsa-miR-4426
- hsa-miR-26b-5p
- hsa-miR-1293
- hsa-miR-96-5p
- hsa-miR-377-3p
- hsa-miR-4289
